# BIOCARTA_RAS_PATHWAY

Organism: Rattus norvegicus
Source: MSigDB C2, Enrichment Map gene sets
Note: members projected from human orthologs

Genes (20):
Akt1, Bad, Casp9, Chuk, Elk1, Foxo4, Hras, Map2k1, Mapk3, Nfkb1, Pik3cg, Pik3r1, Pld1, Rac1, Raf1, Rala, Ralbp1, Ralgds, Rela, Rhoa
